GO term: ligand-gated channel activity
Species: Escherichia coli K-12
Database: Gene Ontology annotations
Description: Enables the transmembrane transfer of a solute by a channel that opens when a specific ligand has been bound by the channel complex or one of its constituent parts.
Identifier: GO:0022834
Parent terms: is a gated channel activity
Child terms with annotated genes: ligand-gated monoatomic ion channel activity (4)
Aspect: molecular function
Evidence codes: IDA direct assay; IMP mutant phenotype

Genes annotated directly (2):
- fepA (ferric enterobactin outer membrane transporter): enables, IMP PMID:1411544
- fadL (long-chain fatty acid outer membrane channel/bacteriophage T2 receptor): enables, IDA PMID:24970895

Further genes annotated to more specific terms (4):
artI, artJ, glnH, tcyJ
